somatic embryogenesis
Arabidopsis thaliana, Gene Ontology annotations

Initiation of a somatic embryo-an embryo arising from previously differentiated somatic cells, rather than from fused haploid gametes.

Identifier: GO:0010262
Parent terms: is a embryo development ending in seed dormancy; is a regeneration
Aspect: biological process
Evidence codes: IBA biological aspect of ancestor; IDA direct assay; IEP expression pattern; IMP mutant phenotype

Genes annotated directly (25):
- SPL11 (squamosa promoter-like 11): involved in, IDA PMID:39273166
- LEC2 (AP2/B3-like transcriptional factor family protein): acts upstream of or within, IMP PMID:11573014 | involved in, IBA
- MYB115 (myb domain protein 115): involved in, IMP PMID:18695688
- YUC7 (YUCCA 7): acts upstream of or within, IEP PMID:36345646
- LEC1 (Histone superfamily protein): acts upstream of or within, IMP PMID:16034595
- YUC8 (Flavin-binding monooxygenase family protein): acts upstream of or within, IEP PMID:36345646
- MYB118 (myb domain protein 118): involved in, IMP PMID:18695688
- YUC6 (Flavin-binding monooxygenase family protein): acts upstream of or within, IEP PMID:36345646
- IAA30 (indole-3-acetic acid inducible 30): acts upstream of or within, IMP PMID:19767455
- LAX2 (uncharacterized protein): acts upstream of or within, IMP PMID:36345646
- AT1G68240 (basic helix-loop-helix (bHLH) DNA-binding superfamily protein): involved in, IMP PMID:26973252
- AUX1 (Transmembrane amino acid transporter family protein): acts upstream of or within, IEP PMID:36345646; IMP PMID:36345646
- NF-YA5 (nuclear factor Y, subunit A5): acts upstream of or within, IMP PMID:22933713
- SPL10 (squamosa promoter binding protein-like 10): involved in, IDA PMID:39273166
- EP3 (homolog of carrot EP3-3 chitinase): acts upstream of or within, IEP PMID:11525512
- AGL15 (AGAMOUS-like 15): involved in, IMP PMID:18305206
- LAX1 (uncharacterized protein): acts upstream of or within, IMP PMID:36345646
- NF-YA1 (nuclear factor Y, subunit A1): acts upstream of or within, IMP PMID:22933713
- YUC9 (YUCCA 9): acts upstream of or within, IEP PMID:36345646
- FUS3 (AP2/B3-like transcriptional factor family protein): acts upstream of or within, IMP PMID:16034595
- AGF2 (AT-hook protein of GA feedback 2): acts upstream of or within, IMP PMID:36345646
- NF-YA6 (nuclear factor Y, subunit A6): acts upstream of or within, IMP PMID:22933713
- SPL3 (squamosa promoter binding protein-like 3): involved in, IDA PMID:39273166
- PIN1 (Auxin efflux carrier family protein): acts upstream of or within, IMP PMID:36345646
- NF-YA9 (nuclear factor Y, subunit A9): acts upstream of or within, IMP PMID:22933713
